# Metaplasia

Organism: Homo sapiens
Source: Harmonizome dataset CTD Gene-Disease Associations
Set type: disease
Association: gene-disease associations by manual literature curation
Measurement: association by literature curation

Genes (1253):
BCL2, IL13, IL1R2, ATF3, CCL5, CCL2, MMP3, CD86, IL6, GADD45A, GJA1, PLA2G7, HSPA1A, CXCL10, IL1A, SOCS3, KRAS, ACTB, IL12B, CAV1, CD44, CXCL5, FOSL1, EGFR, MMP2,
HMOX1, TIMP1, CTSL, MKI67, ADH1A, APOE, JCHAIN, RAD51, CDC20, IFIT3, MUC5AC, CXCL8, EGR1, RACGAP1, IRF7, TNFSF10, CSF3, ANXA1, COL3A1, LITAF, IFIT1, GPX3, CXCL16, ME1, TPM3,
CSF2, MAPT, MAPK1, CD14, JUN, GSR, BAX, CP, CASP1, ANXA3, CTNNB1, CXCL1, SPP1, MYC, B2M, CITED2, UBE2C, CDKN1B, AURKA, IL10, GSTP1, CDKN1C, CASP9, TNF, IDI1,
CDKN1A, ITGB2, GCH1, HSPA5, TK1, CCNB1, COL1A1, CAPG, IL18, TOP2A, CDC50A, IRF1, STAT1, NINJ1, CLU, FGF2, CD5, SFRP2, IL4R, PDGFRB, GCLC, SERPINE1, MMP9, ARG1, FAS,
CASP8, DUSP1, MFGE8, S100A8, TFPI, IFNGR1, NQO1, APOD, LPL, APEX1, MAPK3, PF4, TLR2, SLC7A11, ACTA2, MLPH, DDIT3, SRXN1, MAFB, CCNA2, CCNB2, TP53, GCLM, LCAT, KLF2,
PRC1, IGFBP6, KIF23, IL4, ALPL, CTSK, FKBP4, FN1, MAPK14, VWF, CFL1, NOS2, MMP13, CXCR4, SOD2, XBP1, BDNF, CFB, BCL6, LCN2, SP1, ATF4, CDC45, SLFN13, ID2,
GPX1, CYP1B1, NRN1, PLCG1, IGF1R, IL33R, NFKB1, H2AC6, THBD, CKS2, SLK, IFNG, ALDH2, LGALS2, KITLG, MMP12, PDCD4, LTF, TANK, PLAU, ALDH3A1, DPP4, ATP1B1, CDKN2B, CLCA1,
NR4A1, SERPINB2, TNC, IGFBP3, CDC25B, THRSP, FOS, PLK2, XRCC6, ICAM1, S100A4, ENPP2, LIF, KLF4, BHLHE40, CYP2E1, G0S2, SEC61A1, GZMA, ATF2, CDC6, ALDOA, PDGFRA, LRG1, CYP2F1,
VCAM1, IL1B, LGALS1, FDPS, DIO2, GAPDH, GSTM1, AGR2, MMP8, APOA1, SULT1A1, BAD, TSC22D1, INHBA, ABCC3, ITGAX, YWHAQ, PSMB10, MMP14, PCNA, FKBP5, PSMD12, CDH13, CAST, PPARG,
HRAS, TFRC, STAT3, CEBPB, SQLE, NFKBIA, SLC3A2, TGFB1, USP18, IVNS1ABP, PDGFA, S100A9, PRMT1, SMC2, MDM2, TUBB4A, SELP, LSM5, EDN1, CASP3, LGALS3, LGALS3BP, NCAPH, PLK4, FASN,
TGFBR2, SLC16A6, GSTA1, HSPH1, P2RX7, GNB1, SPAG5, GLUL, PSMB8, AHR, SMAD1, ANLN, MYH10, TP53INP2, PSMA4, PSRC1, APAF1, SMAD3, PTK2, THBS1, VEGFA, PTPRC, MAPK9, SPRR2A, CKS1B,
TNFSF9, CCL3, CCND1, PAPSS2, IL7R, MECP2, GSTA2, CD55, ZFP36L1, CD47, ID4, TRIP13, BEX4, CTSA, TXN, MXD1, EPHX1, CCN1, LTB, ITGAM, CYP1A1, PSMB5, CDCA8, AFP, CSF1R,
SC5D, MAPK8, INSIG1, YWHAE, DBP, ANPEP, ECT2, UGT1A6, CISH, EGR3, LAMC2, DUSP4, CREB1, RGS16, KLF3, F3, SLC31A1, CDK1, NFKBIZ, NREP, CSTB, LBP, GATA6, RBL2, SPART,
GOLM1, CTSB, ISG15, BTG2, MAD2L1, ACP5, GBP2, CFP, GAS2L3, CCT8, METRNL, FCGR2B, GSK3B, C3, CTSS, NEDD9, ACTG1, TF, SOD1, HLA-DQB1, LIMK1, DDIT4, PTGS2, RELB, KIF2C,
ASS1, TIPARP, SQSTM1, PLCB1, CASP7, HSP90AA1, FAM20C, CXCL12, CD9, ACAA2, GJB2, CBS, MBD2, GPNMB, PLPP3, GAS6, HSPA2, AKR1A1, CTSZ, REEP5, PALS2, FOXJ1, ESPN, NR1D1, IRS2,
NFE2L2, TGFBR1, DEPDC1B, LY6D, DNMT3A, RELA, BUB1, MT2A, NCF2, GUSB, CSF1, VDAC1, SFTPD, CARD10, IL12RB1, PSAT1, MYD88, CCL4, NPM1, ABCA1, DNAJB4, BRCA2, FABP3, MCM5, BUB1B,
PIM1, TNFRSF1A, CALCA, PRKCA, KRT13, TNFAIP6, KLF12, GSTA3, KIF20A, S1PR3, CYCS, CRP, GNL3, NGF, MAP2K1, ACLY, GHR, ATP1A1, ENC1, APP, PFN1, CENPK, PIGR, PDE4A, HSPA8,
S100A6, CCN2, KCTD12, MBD1, DPP7, CD36, CYP11A1, AKR1B10, TSC22D3, PTEN, SLC38A4, CD151, CA2, CD52, PTGFR, RPL17, RRS1, CAT, VIM, IL2, CCL21, MSLN, CSF2RB, LAMP1, BLNK,
HPGD, ACADM, GSS, SLC40A1, NOTCH1, CCL11, CDH2, SCPEP1, OLFM1, EEF2, GOT1, PGK1, CDKN2D, TNFRSF12A, HSD17B11, PRF1, ATP5PO, DNAJB1, PPBP, PTTG1, FMO1, CRK, RPL10, IL16, FIGNL1,
TGFBR3, FCGR2A, ODC1, HMGCS2, AQP3, COL6A2, RPS3A, CCL19, NASP, GNA13, BMP2, FDFT1, CH25H, FCER1G, LY96, MKNK2, HSD17B12, EIF3B, TPP1, DBF4, TBL1XR1, IL1R1, PDK4, HSPB1, QSOX1,
BASP1, PLA1A, IRAK2, KLF6, CCL7, LOX, POR, PRNP, RFC5, KIF22, PARP1, CDK6, CCL20, ATP1B3, SPON1, STAT2, CEBPD, HSPA9, PTGS1, HSD11B1, COX5A, SIRPA, CD8A, ANP32A, ATP2A2,
BNIP3, RGS2, FCRLA, PLA2G4A, EPOR, SPON2, SERPINB5, CCT2, LY6E, CASP6, PRKCE, TIMP3, PRKCB, CDCA5, TXNRD1, H3-3B, IER5, GREB1, CFI, CDK2, KRT18, CYBA, MELK, SOX17, CCN5,
RPS19, TUBA4A, ANXA5, CD59, TCF19, P4HA1, ELF3, CXCL11, DUSP6, FTH1, CCNG1, TBXAS1, NPR3, ASF1B, LAMP2, PRDX1, CYP1A2, ACSL1, CKAP2, AHCY, SLC16A3, RRM2, DNMT1, IRS1, PRIM1,
COL5A2, TCP1, ACTG2, POLA1, ANKH, CCND3, HLA-A, ARHGAP19, HNF1A, SULF2, MX1, NRAS, MGST1, CDT1, RSAD2, EFNB2, PPARGC1B, ANGPT1, BCL2L1, IL1RN, CD69, HSPA1B, IMMP2L, GZMK, PTPN11,
SCD5, COL5A1, ZMAT3, TEK, SLC6A6, HSP90B1, HIPK2, KRT17, NAP1L1, NFAT5, AREG, NCF1, DLGAP5, ACTC1, ALAS2, MAP2K3, CBFA2T3, SCTR, GMNN, SSTR4, MLLT6, SNCA, NUPR1, NR5A2, AMPD3,
GSTK1, ALDH1A3, TNFRSF9, SLPI, HNRNPA2B1, LEP, CENPE, PLAUR, ABCB1, PTGER3, NFIB, IGFBP1, HMGCS1, MGMT, NR1D2, UBD, CENPA, SPC25, CEACAM1, BIRC5, CDCA3, HLA-DMB, IFI16, VAV1, E2F6,
DUT, WNT5A, ALCAM, MYH6, VNN1, EZH2, WNT4, F7, UBL3, TC2N, FBXL5, TPCN2, CD79A, TIMP2, CYP4B1, SDC1, PCGF5, FABP4, CTSD, RND3, RPSA, STAT5A, ASPM, E2F8, MTPN,
HLA-DRB5, RPL39, AKAP8L, CD109, IGHM, BPGM, COL1A2, AGER, PIR, KPNA2, GNMT, SLC38A2, SFN, FGF7, MVD, SELL, ALB, LRP6, RPS21, PBK, CCNF, KIF11, SESN1, TMEM184C, TKT,
SOX4, RRM1, TCF4, CST3, MYB, EREG, PYCARD, CCR5, GSTA4, PES1, PDAP1, MS4A7, FCGR1A, EPB41, TYMS, LIPC, STIP1, CTSC, CEBPA, MT1A, POLK, PECAM1, RAF1, CENPF, MAD1L1,
PRICKLE2, ANKRA2, SRP72, DOK4, P2RX5, EMP1, UHRF1, PBXIP1, CD83, BNIP3L, KDR, HSPD1, SELENBP1, BIRC3, TUBA1A, C1S, NRIP3, LDLR, HAMP, IGFBP4, ABCG1, SLC20A1, FOSL2, RPL35A, IRF4,
DKK1, WFDC12, SRC, TGFBI, IGK, GSTT1, LDHB, SESN2, CLDN1, COPE, FSHB, RTP4, HIPK3, PHB2, ZCCHC2, EEIG1, KANK1, P4HB, IL6ST, PHGDH, NUSAP1, SLC2A1, MARCKS, MCM4, HLA-DQA1,
TNFSF14, CASP8AP2, SP5, TIFA, PGLYRP1, AGTRAP, PDK1, CX3CL1, CFTR, DCN, SLC7A5, CLCN5, ETV6, CXCL9, HLA-DMA, PLAT, PON1, IL5, GDF15, KRT19, FABP5, MYH7, FADD, DPEP1, MYO1D,
RAB27A, SRSF11, EPS15, DHX58, USP3, DNPH1, PEMT, IGF1, FGG, ZNF787, CYP7B1, DHCR24, XDH, CKAP2L, NCF4, KLF9, EHD4, UGT1A3, SEC63, GMDS, TGFB3, FASLG, IGFBP2, FGR, PLD3,
SERPINA3, MYBBP1A, SREBF1, FGFBP1, SMAD2, CD80, NTRK2, BTG1, BECN1, HMGB2, MSMB, PIK3R5, KCNJ5, RAP1GAP, VIPR1, CHRNB1, EHD1, LTBP4, ZC3HAV1, SEC62, ALDH1A1, ADIPOQ, TNFRSF1B, ZSCAN22, PKIB,
STAR, RPS24, LPXN, COMTD1, ZFAND5, SLC31A2, PUS1, NOS3, MSI2, MCCC2, ARG2, DNAJB9, UGT1A8, NR1H3, IFRD1, FGA, TRIM63, DHCR7, MSMO1, SLC10A1, NFYA, MAPKAPK3, ENTPD1, ARHGEF2, OSBPL1A,
KLF13, PITPNC1, CTSE, ENTPD2, ADAMTS9, GNAI3, SNRK, CDK4, UGT2B17, MCM6, TH, TAC1, GGT1, RPS15A, MARCO, MMP11, RALGDS, FAM107A, FANCC, BDH2, BTF3, PIAS1, ARL4D, CENPI, PSD3,
HSP90AB1, A2M, PHLDA1, CBR1, OGN, SEMA5A, RHOBTB1, EAF2, MBP, GPR137B, KRT23, MAPRE1, MYBL1, MBNL1, PLAC8, HMGN2, AKT1, HMGB1, BFSP2, FLT1, AQP1, FXYD3, SLC16A1, CASP4, RANGAP1,
SLC6A12, VAMP8, ATP6V1B2, HNRNPR, CBX3, NEK6, HHIP, FOSB, CYP17A1, PDIA3, PGD, BID, CTH, B4GALT1, NUDT1, APOC2, F13A1, CABLES1, GSPT1, ESM1, TLR1, NAT2, FOXO3, SPTLC2, RPS10,
SSR1, NRTN, DHFR, ESCO2, SSR3, TIMM10B, MEST, MARCKSL1, EGR2, NR1I3, GADD45G, LSR, TCN2, CX3CR1, LY86, TSPAN8, PLAA, CAVIN2, PRKAB1, TRIM16, MSX2, NCOA4, CLEC7A, HMGCR, CD274,
CD300LB, CNGA2, TRPM1, ANAPC13, CREBBP, PPP1CB, MAP4, P2RX4, SCGB1A1, EI24, KLKB1, TYROBP, ADCY5, CYFIP2, PRKD3, ARRB1, UBE2B, CD48, RCAN2, LTBP1, EVI2A, PLOD3, ADAM8, ADCY7, RORC,
CASP2, PPP1CA, GBP1, USP14, SLC13A2, MMD, KNSTRN, SERTAD1, TACSTD2, RAPGEF4, CTTN, ITGA7, COTL1, ITIH4, PNOC, LRP8, SKAP2, RHEB, FBLN2, RPL27A, CCPG1, BMF, FGF1, PAXBP1, UGT1A7,
FAM3D, RUNX2, TSPAN11, TNFAIP3, LDHA, GSDME, LY9, RPS27, HNRNPU, IFI44, UGT1A1, ATP2B2, SOAT1, IFIH1, RHOU, E2F7, RPS2, CDC25C, STMN1, SLC7A7, LRAT, EPS8, SPRR1A, RAB14, TNNC1,
CADM1, ITGB1, IFI27, EPHX2, CCL8, ALOX12, SRSF5, GCNT2, SPSB1, POU2F1, ADM, IFNGR2, H2BC21, CLCN3, CCNC, EIF1, LAPTM5, ELAVL1, DUSP2, ACAT2, TERT, SCD, APOB, FGF10, AGXT,
CDK5, DMBT1, UBB, IL10RA, BCAR3, PPP2R1A, HEY1, ATP5MC1, NID1, GADD45B, IVD, FABP1, COX5B, MDH2, C4B, DCK, H19, LSP1, SMARCA4, RPS27L, HPRT1, ID1, CFLAR, IER3, NBN,
RAC2, COL12A1, NME2, PDE4D, ANGPTL4, METAP2, KRT8, UBL4A, VPREB3, PTN, STX18, RHOC, CEP55, SGPP2, RPL13, ADH7, WSB1, SFTPC, PPP1R10, EIF4A2, SORL1, DCXR, LYZL4, ACOX1, CXCL2,
SPDL1, HOXA1, ADORA3, PSMD1, SLC39A4, ATP6V1A, NPC2, NOCT, PPP1R15A, SLC27A1, VCP, MB, SAA3P, CYP2S1, ACOX2, MYLIP, MX2, PNRC1, TPD52, SOX2, EIF2AK2, CYB5B, SULT1B1, CD24, HSD17B10,
AIF1, NSDHL, TIA1, YWHAB, ITIH3, VDR, SRSF2, IFIT2, ZBTB16, SAMD12, CTSH, CCL17, CCL22, FHIT, PA2G4, POLD1, MDK, APOC1, CRYAB, BCLAF1, NFATC1, IDH3A, IKBKB, PCK1, CES1,
KCNN4, PTPRCAP, SHCBP1, ORM2, SFRP1, AKR1B1, PRSS8, GTSE1, MYO1B, TNS1, FBXW9, TOB1, DLD, RBBP4, CAMK2D, COQ8A, ENO1, MAGEH1, SIK3, TFF1, HVCN1, IL12A, HNRNPDL, PSMB3, CDCA2,
AOC1, PCSK9, DCLK1, PAICS, NR3C1, CCR7, CPS1, PROCR, FBLN1, TRIB3, HGF, CALB1, ITGB5, MSR1, XPC, CLK1, SRSF1, PGF, ADORA2B, LEPR, AKAP9, BAG1, MAL, APCS, SOCS7,
GPT, DSG3, CPT1A, ATM, LPAR1, CCDC88B, POFUT1, RBAK, SMOX, HMGA2, FTSJ3, H2AC11, ZBTB14, SAA1, NDC80, PLTP, PVR, CPE, ELN, POLR1E, FMO5, PMAIP1, SCARB1, EBP, MAPKAPK2,
INSIG2, ASAH1, C1QA

Link: http://ctdbase.org/detail.go?type=disease&acc=MESH:D008679
